ZBTB5 (zinc finger and BTB domain containing 5)
Homo sapiens, TransmiR v3, ChIP-seq

Level 1: binding at a predicted promoter (20):
hsa-mir-10396a, hsa-mir-10401, hsa-mir-12119, hsa-mir-12136, hsa-mir-26b, hsa-mir-301a, hsa-mir-3183, hsa-mir-3648-1, hsa-mir-3648-2, hsa-mir-4420, hsa-mir-454, hsa-mir-4740, hsa-mir-583, hsa-mir-612, hsa-mir-629, hsa-mir-6724-1, hsa-mir-6724-3, hsa-mir-6810, hsa-mir-760, hsa-mir-8089

Level 2: binding at a promoter supported by high-throughput data (6):
- hsa-mir-1296
- hsa-mir-151a
- hsa-mir-3064
- hsa-mir-5047
- hsa-mir-550a-1
- hsa-mir-6892
